Organism: Xenopus tropicalis
Source: Alliance of Genome Resources disease annotations
Evidence codes: IEA electronic annotation

Associated genes (30):
- c3 (complement C3): marker via orthology, IEA based on C3 (Hsa)
- c5 (complement C5): marker via orthology, IEA based on C5 (Hsa)
- cfb (complement factor B): marker via orthology, IEA based on CFB (Hsa)
- cfp (complement factor properdin): marker via orthology, IEA based on CFP (Hsa)
- f2 (coagulation factor II, thrombin): implicated via orthology, IEA based on F2 (Hsa)
- f8 (coagulation factor 8): implicated via orthology, IEA based on F8 (Hsa), F8 (Mmu), F8 (Rno), f8 (Dre)
- fcgr1 (Fc receptor, IgG, high affinity I): implicated via orthology, IEA based on FCGR2A (Hsa)
- fcrla (high affinity immunoglobulin gamma Fc receptor I): implicated via orthology, IEA based on FCGR2A (Hsa)
- fcrlb (Fc receptor like B): implicated via orthology, IEA based on FCGR2A (Hsa)
- hmox1 (heme oxygenase 1): implicated via orthology, IEA based on HMOX1 (Hsa)
- ifng (interferon gamma): implicated via orthology, IEA based on IFNG (Hsa)
- il10 (interleukin 10): implicated via orthology, IEA based on IL10 (Hsa)
- lman1 (lectin, mannose binding 1): implicated via orthology, IEA based on LMAN1 (Hsa)
- LOC100491968 (complement C3): marker via orthology, IEA based on C3 (Hsa)
- LOC100492134 (complement C3): marker via orthology, IEA based on C3 (Hsa)
- LOC100492966 (A.superbus venom factor 1): marker via orthology, IEA based on C3 (Hsa)
- LOC100494132 (Fc receptor-like protein 6): implicated via orthology, IEA based on FCGR2A (Hsa)
- LOC100494460 (Fc receptor-like protein 2): implicated via orthology, IEA based on FCGR2A (Hsa)
- LOC100497762 (complement C3): marker via orthology, IEA based on C3 (Hsa)
- LOC100497914 (complement C3): marker via orthology, IEA based on C3 (Hsa)
- LOC101734099 (complement C3): marker via orthology, IEA based on C3 (Hsa)
- LOC108646250 (complement C3): marker via orthology, IEA based on C3 (Hsa)
- LOC116406858 (high affinity immunoglobulin gamma Fc receptor I-like): implicated via orthology, IEA based on FCGR2A (Hsa)
- LOC116406860 (Fc receptor-like protein 3): implicated via orthology, IEA based on FCGR2A (Hsa)
- mcfd2: implicated via orthology, IEA based on MCFD2 (Hsa)
- mhc2-daa (major histocompatibility complex, class II, DA alpha): implicated via orthology, IEA based on HLA-DQA1 (Hsa)
- mthfr (methylenetetrahydrofolate reductase (NAD(P)H)): implicated via orthology, IEA based on MTHFR (Hsa)
- plat (plasminogen activator, tissue): implicated via orthology, IEA based on PLAT (Hsa)
- tgfb1 (transforming growth factor beta 1): implicated via orthology, IEA based on TGFB1 (Hsa)
- XB5960289 (provisional ortholog of Fc receptor like 4): implicated via orthology, IEA based on FCGR2A (Hsa)

Further genes annotated to more specific terms (1):
- LOC101734074 (interferon lambda-3)

Disease: factor VIII deficiency
A hemophilia that has material basis in Factor VIII deficiency, which results in the formation of fibrin deficient clots which makes coagulation much more prolonged.
Identifier: DOID:12134
Synonyms: classic hemophilia; classic hemophilia A; classic hemophilias; congenital factor 8 deficiency; congenital factor VIII deficiency; congenital factor VIII disorder
Parent terms: is a hemophilia; is a X-linked recessive disease; is a hemorrhagic disease; is a Inherited Blood Coagulation Disease; is a Coagulation Protein Disorders
Child terms with annotated genes: autosomal hemophilia A (2)
